Relations of Homo sapiens SERHL2 in curated interaction databases, through Pathway Commons

SERHL2 interacts with CSNK1G3 (IntAct/BioGRID) [PMID 28514442, 33961781]; DAAM1 (IntAct/BioGRID) [PMID 28514442, 33961781]; GNB4 (IntAct/BioGRID) [PMID 28514442]; LINC00839 (BioGRID) [PMID 30631154]; MICAL1 (IntAct/BioGRID) [PMID 28514442, 33961781]; PAG1 (IntAct/BioGRID) [PMID 28514442]; UBE3A (IntAct/BioGRID) [PMID 28514442, 33961781].